PMC3566005-pone.0055596.s002.xls-DEI list-DOWN Regulated In Cancer
Homo sapiens, Enrichr library Rummagene signatures

Study: PMC3566005
Set type: gene sets mined from supplementary tables of open-access papers
Resource: https://rummagene.com/

Labelled down (770):
A2M, ABCA3, ABCA8, ABCA9, ABCB1, ABCG2, ABHD6, ABI3BP, ABLIM3, ACADL, ACE, ACKR3, ACP5, ACTG2, ACTN2, ACVRL1, ADAM33, ADAMTS1, ADAMTS15, ADAMTS4, ADAMTS8, ADAMTS9, ADAMTSL3, ADAMTSL4, ADARB1,
ADGRD1, ADGRE1, ADGRG3, ADGRL2, ADGRL3, ADH1A, ADH1B, ADH1C, ADRA1B, ADRA2C, ADRB1, ADRB2, AFAP1L1, AGER, AKAP12, ALDH3B1, ALKAL2, ALOX15, AMT, ANGPT1, ANGPTL1, ANKRD1, ANKRD29, ANKRD33B, ANO2,
ANXA3, ANXA8, ANXA8L1, AOC3, AOX1, APLN, AQP1, AQP4, AQP9, ARAP3, ARC, AREG, ARHGAP29, ARHGAP31, ARHGAP6, ARHGEF10, ARHGEF26, ARHGEF4, ARID5A, ARRB1, ARRDC2, ART4, ATOH8, ATP1A2, ATP1B2,
ATP2A2, ATP2B4, AVPI1, B3GALNT1, BAALC, BCHE, BCL6B, BDKRB1, BEST1, BEX1, BEX2, BMP2, BMP5, BMP6, BMPER, BTNL9, C1QTNF2, C1QTNF7, C2CD4B, C5AR1, C7, CA4, CAB39L, CACNA1D, CACNA2D2,
CALB2, CALCRL, CAMK2N1, CAMP, CAPZB, CASKIN2, CAV1, CAV2, CAVIN1, CAVIN2, CCBE1, CCDC85A, CCL15, CCL2, CCL21, CCL23, CCL4, CCL4L1, CCL4L2, CCM2L, CCN1, CCN5, CD247, CD300C, CD300E,
CD300LG, CD34, CD36, CD52, CD93, CDC42EP2, CDH23, CDH5, CDO1, CEBPD, CES1, CES1P1, CFD, CGNL1, CH25H, CHN1, CHRDL1, CHRM1, CLDN18, CLDN5, CLEC14A, CLEC1A, CLEC3B, CLEC4E, CLIC3,
CLIC5, CLK1, CLU, CNN1, CNTN6, COL6A6, COLEC10, COLGALT2, COX4I2, COX7A1, CPB2, CREM, CRIM1, CRISPLD2, CRTAC1, CRYAB, CSF3, CSPG4, CSRNP1, CST7, CTNNAL1, CTSW, CX3CL1, CX3CR1, CXCL1,
CXCL2, CXCL3, CXCR1, CXCR2, CYBRD1, CYP4B1, CYS1, CYYR1, DACH1, DAPK2, DCHS1, DENND2A, DEPP1, DES, DIPK2B, DISP1, DIXDC1, DKK2, DLC1, DLL1, DLL4, DNASE1L3, DOCK6, DPEP2, DPT,
DUOXA1, DUOXA2, DUSP1, DUSP2, DUSP6, ECE1, ECRG4, ECSCR, EDNRB, EFCC1, EFEMP1, EFR3B, EGFL7, EGR1, EGR2, EGR3, ELAPOR2, EMCN, EML1, EMP1, EMP2, ENG, ENHO, EPAS1, EPB41L2,
EPHB6, ERG, ESAM, EXOC3L1, EXOC6, F10, F2RL3, FABP4, FAM107A, FAM110D, FAM162B, FAM167A, FAM167B, FAM43A, FBLN1, FBLN5, FBP1, FCGR3A, FCGR3B, FCN1, FCN2, FCRL6, FEZ1, FFAR2, FGD5,
FGF18, FGF2, FGFR2, FGFR3, FGFR4, FGR, FHL1, FHL5, FIBIN, FLI1, FLT4, FMO2, FOLR2, FOLR3, FOS, FOSB, FOSL1, FOXF1, FOXF2, FPR1, FRAS1, FRMD3, FSTL3, FUT1, FXYD1,
FYN, FZD4, G0S2, GADD45B, GALNT18, GAS6, GAS7, GATA2, GATA6, GCOM1, GDF10, GEM, GFOD1, GIMAP1, GIMAP5, GIMAP6, GIMAP7, GIMAP8, GIPC2, GIPC3, GJA4, GJC2, GKN2, GLIPR2, GLT1D1,
GLUL, GNG11, GPA33, GPD1, GPIHBP1, GPM6A, GPM6B, GPR146, GPR153, GPR4, GPRC5D, GPRIN2, GPSM1, GPX3, GRIA1, GRK5, GSTM1, GSTM5, GYPC, GZMB, GZMH, GZMM, HACD1, HAS1, HAS2,
HBA1, HBA2, HBB, HBD, HBE1, HBEGF, HCAR2, HCAR3, HECW2, HEG1, HEYL, HHIP, HIC1, HIGD1B, HK3, HLX, HMGCS2, HOXA4, HOXA5, HPCAL1, HSPA12B, HSPB2, HSPB6, HSPB7, HSPB8,
HYAL1, HYAL2, ICAM4, ID1, ID2, ID3, ID4, IER2, IGFBP6, IGSF10, IL18R1, IL18RAP, IL1B, IL33R, IL3RA, IL6, INKA1, INKA2, INMT, INSIG1, IQCN, ITGA8, ITGB4, ITLN1, ITLN2,
ITM2A, ITPRIP, JAM2, JCAD, JPH1, JUNB, JUND, KANK2, KANK3, KAZN, KCNJ8, KCNK3, KCNMB4, KDM6B, KHDRBS2, KIF17, KIF26A, KL, KLF13, KLF15, KLF2, KLF4, KLF6, KLF9, KRT4,
LAMC3, LAMP3, LCN6, LDB2, LGALSL, LGI3, LGI4, LHFPL6, LILRA1, LILRA2, LILRA3, LILRA4, LILRA6, LILRB1, LILRB2, LILRB5, LIMS1, LIMS2, LIN7A, LMCD1, LMTK1, LPL, LRP4, LRRC32, LRRC4B,
LRRFIP1, LTBP4, LYVE1, MAFF, MAL, MAMDC2, MAP3K8, MAPK4, MARCO, MARK3, MCAM, MCEMP1, MCF2L, MCL1, MCOLN3, MDGA1, MEDAG, MEIS1, MFAP4, MFNG, MME, MMP19, MMP25, MMP28, MMRN1,
MMRN2, MS4A15, MT1X, MT2A, MVB12B, MYADM, MYCT1, MYH10, MYH14, MYL9, MYO1C, MYOC, MYRF, MYZAP, NCKAP5, NDRG4, NDST1, NECAB1, NEO1, NES, NFASC, NFATC1, NFIL3, NFKBIA, NKD1,
NKD2, NKG7, NMUR1, NOS3, NOTCH1, NOTCH4, NOTUM, NOVA2, NPNT, NPR1, NPR3, NR4A1, NR4A2, NR4A3, NRARP, NRN1, NTM, NXF3, NXPH3, OASL, OBSCN, ODAM, OLFML1, OLFML2A, OSCAR,
OSR1, OTUD1, P2RY1, P3H2, PADI4, PALD1, PALM, PALM2AKAP2, PAPSS2, PCDH12, PCDH17, PCDHA10, PCDHGB7, PCDHGC3, PCOLCE2, PCSK9, PDE2A, PDE4D, PDGFB, PDK4, PDLIM2, PDZD2, PDZD4, PEAR1, PEBP4,
PECAM1, PER1, PGM5, PHACTR1, PHLDB2, PID1, PKDCC, PKIG, PKN3, PKNOX2, PLA2G1B, PLA2G4F, PLA2G5, PLAC9, PLEKHA1, PLEKHH2, PLLP, PLPP3, PMP22, PNMT, PODXL, POLR2M, PPARG, PPARGC1A, PPBP,
PPM1F, PPP1R14A, PPP1R15A, PPP1R16B, PPP6C, PRAM1, PREX1, PREX2, PRF1, PRG4, PRKCE, PRKG2, PRX, PTGDS, PTGER2, PTGER4, PTGIR, PTN, PTPN21, PTPRB, PTPRM, PXDC1, QKI, QRICH2, RAB40A,
RAB40AL, RAB40B, RADIL, RAMP2, RAMP3, RAPGEF4, RASIP1, RASL12, RBP4, RCAN1, RECK, REM1, RFLNB, RGCC, RGS2, RGS9, RHOB, RHOJ, RND1, RNF122, ROBO2, ROBO4, RRAS, RSPO1, RSPO2,
RTKN2, RXFP1, RXRG, S100A3, S100A4, S100A8, S1PR1, S1PR4, SAMD5, SASH1, SBSPON, SCARA5, SCN4B, SCN7A, SCUBE1, SELE, SELP, SEMA3B, SEMA3G, SEMA5A, SEMA6A, SERPINA1, SERPING1, SERTAD1, SERTM1,
SFTPA1, SFTPA2, SFTPC, SFTPD, SGCA, SGCE, SGCG, SGK1, SH2D1B, SH2D3C, SH3BP2, SH3BP5, SHANK3, SHISA3, SHROOM4, SIGIRR, SIK1, SIRPB1, SIRPG, SLC11A1, SLC19A3, SLC1A1, SLC25A25, SLC2A14, SLC2A3,
SLC2A6, SLC39A8, SLC5A4, SLC6A4, SLCO2A1, SLIT2, SLIT3, SMAD6, SMARCC2, SNAI1, SNX22, SOCS2, SOCS3, SORBS1, SOSTDC1, SOX17, SOX18, SOX7, SPARCL1, SPN, SPOCK2, SPTAN1, SPTBN1, SSTR1, ST6GALNAC2,
ST6GALNAC3, ST6GALNAC5, ST8SIA6, STAC, STARD13, STARD8, STARD9, STC2, STX11, STXBP6, SULT1C3, SULT1C4, SVEP1, SYNE1, SYNE3, SYNM, SYT15, SYT15B, TACC1, TAL1, TAMALIN, TBX2, TBX21, TBX3, TBX4,
TBX5, TBXA2R, TCF21, TEAD4, TEF, TEK, TENT5B, TGFBR2, TGM1, THBD, THSD1, TIE1, TIMP3, TINAGL1, TINCR, TIPE1, TIPE3, TJP2, TMEM100, TMEM139, TMEM150B, TMEM204, TMEM74B, TMEM88, TMSB15A,
TNF, TNFAIP3, TNFRSF10A, TNFRSF10B, TNFRSF10C, TNFRSF10D, TNNC1, TNS1, TNS2, TNXA, TNXB, TOX2, TPM3, TPPP, TRPV2, TSPAN18, TSPAN7, TTLL7, TUBB1, TUBB6, TWIST2, UACA, UNC13D, UPK3B, USHBP1,
VAMP5, VEGFD, VIPR1, VLDLR, VSIR, VSTM4, VTN, VWF, WARS1, WFDC1, WIF1, WNT11, WNT3A, WNT9A, WWC2, YPEL4, ZBTB16, ZDHHC14, ZFP36, ZNF366
